microRNA set: lung cancer downregulated
Species: Homo sapiens
Database: miEAA, Published Diseases mature

microRNAs (174):
hsa-let-7a-5p, hsa-let-7d-5p, hsa-let-7f-2-3p, hsa-let-7g-3p, hsa-let-7i-3p, hsa-miR-101-3p, hsa-miR-103a-3p, hsa-miR-106a-5p, hsa-miR-106b-5p, hsa-miR-107, hsa-miR-1184, hsa-miR-1206, hsa-miR-1207-3p, hsa-miR-1208, hsa-miR-122-5p, hsa-miR-124-5p, hsa-miR-1247-5p, hsa-miR-1251-5p, hsa-miR-1256, hsa-miR-126-3p, hsa-miR-127-3p, hsa-miR-1283, hsa-miR-1289, hsa-miR-1291, hsa-miR-1299,
hsa-miR-1301-3p, hsa-miR-1305, hsa-miR-130b-3p, hsa-miR-1324, hsa-miR-135b-3p, hsa-miR-138-1-3p, hsa-miR-138-2-3p, hsa-miR-139-3p, hsa-miR-141-5p, hsa-miR-144-3p, hsa-miR-144-5p, hsa-miR-146b-3p, hsa-miR-148a-3p, hsa-miR-1537-3p, hsa-miR-155-5p, hsa-miR-16-5p, hsa-miR-17-3p, hsa-miR-17-5p, hsa-miR-181a-3p, hsa-miR-181a-5p, hsa-miR-181c-5p, hsa-miR-182-3p, hsa-miR-1827, hsa-miR-188-3p, hsa-miR-18a-5p,
hsa-miR-1911-3p, hsa-miR-1912-3p, hsa-miR-195-5p, hsa-miR-196a-3p, hsa-miR-199a-3p, hsa-miR-199b-3p, hsa-miR-200b-3p, hsa-miR-202-5p, hsa-miR-208b-3p, hsa-miR-20a-3p, hsa-miR-20a-5p, hsa-miR-20b-5p, hsa-miR-214-5p, hsa-miR-216b-5p, hsa-miR-217-5p, hsa-miR-218-1-3p, hsa-miR-218-2-3p, hsa-miR-219a-1-3p, hsa-miR-219a-5p, hsa-miR-221-3p, hsa-miR-222-3p, hsa-miR-223-5p, hsa-miR-24-2-5p, hsa-miR-26a-5p, hsa-miR-26b-5p,
hsa-miR-27b-3p, hsa-miR-301a-3p, hsa-miR-301b-3p, hsa-miR-30b-5p, hsa-miR-30c-2-3p, hsa-miR-32-5p, hsa-miR-320c, hsa-miR-330-3p, hsa-miR-337-5p, hsa-miR-33a-5p, hsa-miR-33b-5p, hsa-miR-345-5p, hsa-miR-34a-3p, hsa-miR-34c-3p, hsa-miR-362-5p, hsa-miR-363-3p, hsa-miR-367-3p, hsa-miR-367-5p, hsa-miR-374a-3p, hsa-miR-374a-5p, hsa-miR-374b-5p, hsa-miR-380-5p, hsa-miR-384, hsa-miR-409-5p, hsa-miR-410-3p,
hsa-miR-411-5p, hsa-miR-450b-3p, hsa-miR-452-3p, hsa-miR-454-3p, hsa-miR-455-3p, hsa-miR-455-5p, hsa-miR-490-5p, hsa-miR-492, hsa-miR-495-3p, hsa-miR-496, hsa-miR-497-3p, hsa-miR-497-5p, hsa-miR-499a-3p, hsa-miR-503-5p, hsa-miR-508-5p, hsa-miR-509-5p, hsa-miR-515-5p, hsa-miR-516a-5p, hsa-miR-516b-5p, hsa-miR-518c-3p, hsa-miR-519d-3p, hsa-miR-520d-3p, hsa-miR-521, hsa-miR-522-5p, hsa-miR-523-3p,
hsa-miR-523-5p, hsa-miR-525-3p, hsa-miR-545-3p, hsa-miR-548a-3p, hsa-miR-548c-3p, hsa-miR-548d-3p, hsa-miR-548f-3p, hsa-miR-548g-3p, hsa-miR-548o-3p, hsa-miR-548p, hsa-miR-551b-3p, hsa-miR-554, hsa-miR-558, hsa-miR-561-3p, hsa-miR-564, hsa-miR-567, hsa-miR-570-3p, hsa-miR-571, hsa-miR-581, hsa-miR-588, hsa-miR-590-5p, hsa-miR-592, hsa-miR-596, hsa-miR-597-5p, hsa-miR-598-3p,
hsa-miR-604, hsa-miR-606, hsa-miR-616-5p, hsa-miR-621, hsa-miR-631, hsa-miR-633, hsa-miR-635, hsa-miR-640, hsa-miR-641, hsa-miR-644a, hsa-miR-650, hsa-miR-654-3p, hsa-miR-660-5p, hsa-miR-663b, hsa-miR-664a-5p, hsa-miR-7-2-3p, hsa-miR-802, hsa-miR-887-3p, hsa-miR-888-3p, hsa-miR-891b, hsa-miR-9-3p, hsa-miR-922, hsa-miR-93-5p, hsa-miR-934
